MBD6
Homo sapiens, miEAA, NPInter precursor

microRNAs (4):
- hsa-mir-150
- hsa-mir-24-1
- hsa-mir-448
- hsa-mir-6766
